GO term: regulation of interleukin-15 production
Species: Rattus norvegicus
Database: Gene Ontology annotations
Description: Any process that modulates the frequency, rate, or extent of interleukin-15 production.
Identifier: GO:0032658
Synonyms: regulation of IL-15 production
Parent terms: is a regulation of cytokine production
Regulates: regulates interleukin-15 production
Child terms with annotated genes: positive regulation of interleukin-15 production (1)
Aspect: biological process
Evidence codes: ISO sequence orthology

Genes annotated directly (1):
- Tirap (TIR domain containing adaptor protein): involved in, ISO
